Gene list: GOBP_HEMATOPOIETIC_STEM_CELL_HOMEOSTASIS
Species: Homo sapiens
Database: MSigDB 2026.2.Hs, GO biological process
Description: hematopoietic stem cell homeostasis
Exact source: GO:0061484

Members (7):
- BAP1 (BRCA1 associated deubiquitinase 1)
- OCIAD1 (OCIA domain containing 1)
- ZNHIT1 (zinc finger HIT-type containing 1)
- UBAP2L (ubiquitin associated protein 2 like)
- OCIAD2 (OCIA domain containing 2)
- SEPTIN4 (septin 4)
- CCN3 (cellular communication network factor 3)
